# uracil transmembrane transport

Organism: Bos taurus
Source: Gene Ontology annotations
Aspect: biological process
Evidence codes: IEA electronic annotation; ISS sequence or structural similarity

The process in which uracil is transported across a membrane.

Genes annotated directly (3):
- SLC29A2 (solute carrier family 29 member 2): involved in, IEA
- SLC29A1 (solute carrier family 29 member 1): involved in, IEA
- SLC29A3 (solute carrier family 29 member 3): involved in, IEA; ISS

Identifier: GO:1903791
Parent terms: is a uracil transport; is a pyrimidine nucleobase transmembrane transport
